proton-translocating NAD(P)+ transhydrogenase activity
Aspergillus nidulans FGSC A4, Gene Ontology annotations

Catalysis of the reaction: H+(in) + NAD+ + NADPH = H+(out) + NADH + NADP+.

Identifier: GO:0008750
Parent terms: is a proton transmembrane transporter activity; is a oxidoreduction-driven active transmembrane transporter activity; is a active monoatomic ion transmembrane transporter activity
Aspect: molecular function
Evidence codes: IEA electronic annotation

Genes annotated directly (1):
- ANIA_08130 (putative nicotinamide nucleotide transhydrogenase): enables, IEA
